# Congenital nystagmus

Organism: Homo sapiens
Source: Enrichr library Jensen DISEASES
Set type: genes associated with a disease
Resource: http://diseases.jensenlab.org/

Genes (22):
- CABP4 (calcium binding protein 4)
- CCDC28B (coiled-coil domain containing 28B)
- CNGA3 (cyclic nucleotide gated channel subunit alpha 3)
- CNGB3 (cyclic nucleotide gated channel subunit beta 3)
- CRYZL1 (crystallin zeta like 1)
- EZR (ezrin)
- FRMD7 (FERM domain containing 7)
- GNAT2 (G protein subunit alpha transducin 2)
- GPR143 (G protein-coupled receptor 143)
- HPS5 (HPS5 biogenesis of lysosomal organelles complex 2 subunit 2)
- HPS6 (HPS6 biogenesis of lysosomal organelles complex 2 subunit 3)
- LMLN (leishmanolysin like peptidase)
- MSN (moesin)
- OCA2 (OCA2 melanosomal transmembrane protein)
- PLCD1 (phospholipase C delta 1)
- RDX (radixin)
- SLC25A14 (solute carrier family 25 member 14)
- SLC38A8 (solute carrier family 38 member 8)
- SLC45A2 (solute carrier family 45 member 2)
- TTC21B (tetratricopeptide repeat domain 21B)
- WDPCP (WD repeat containing planar cell polarity effector)
- XYLT2 (xylosyltransferase 2)
